Organism: Mus musculus
Source: miEAA, GO Annotations indirect mature

microRNAs (15):
- mmu-miR-1199-5p
- mmu-miR-129-1-3p
- mmu-miR-129-2-3p
- mmu-miR-1896
- mmu-miR-1933-3p
- mmu-miR-1946a
- mmu-miR-298-5p
- mmu-miR-3074-2-3p
- mmu-miR-546
- mmu-miR-665-3p
- mmu-miR-687
- mmu-miR-706
- mmu-miR-709
- mmu-miR-7b-5p
- mmu-miR-804

microRNA set: serine transmembrane transporter activity (GO:0022889)
